# T cell:Spleen

Organism: Homo sapiens
Source: Enrichr library CellMarker Augmented 2021
Set type: marker genes of a cell type
Resource: http://biocc.hrbmu.edu.cn/CellMarker/

Genes (99):
- ARHGAP9 (Rho GTPase activating protein 9)
- BIN2 (bridging integrator 2)
- CD2 (CD2 molecule)
- CD247 (CD247 molecule)
- CD28 (CD28 molecule)
- CD3D (CD3 delta subunit of T-cell receptor complex)
- CD3E (CD3 epsilon subunit of T-cell receptor complex)
- CD3G (CD3 gamma subunit of T-cell receptor complex)
- CD4 (CD4 molecule)
- CD40LG (CD40 ligand)
- CD48 (CD48 molecule)
- CD5 (CD5 molecule)
- CD52 (CD52 molecule)
- CD53 (CD53 molecule)
- CD6 (CD6 molecule)
- CD7 (CD7 molecule)
- CD8B (CD8 subunit beta)
- CD96 (CD96 molecule)
- CST7 (cystatin F)
- CTLA4 (cytotoxic T-lymphocyte associated protein 4)
- CTSW (cathepsin W)
- CXCR3 (C-X-C motif chemokine receptor 3)
- CYTIP (cytohesin 1 interacting protein)
- DOK2 (docking protein 2)
- GBP5 (guanylate binding protein 5)
- GIMAP1 (GTPase, IMAP family member 1)
- GIMAP4 (GTPase, IMAP family member 4)
- GIMAP5 (GTPase, IMAP family member 5)
- GIMAP6 (GTPase, IMAP family member 6)
- GIMAP7 (GTPase, IMAP family member 7)
- GMFG (glia maturation factor gamma)
- GNLY (granulysin)
- GPR171 (G protein-coupled receptor 171)
- GPR174 (G protein-coupled receptor 174)
- GRAP2 (GRB2 related adaptor protein 2)
- GZMA (granzyme A)
- GZMB (granzyme B)
- GZMH (granzyme H)
- GZMK (granzyme K)
- ICOS (inducible T cell costimulator)
- IKZF1 (IKAROS family zinc finger 1)
- IL16 (interleukin 16)
- IL2RG (interleukin 2 receptor subunit gamma)
- ITGAL (integrin subunit alpha L)
- ITK (IL2 inducible T cell kinase)
- JAML (junction adhesion molecule like)
- KLRB1 (killer cell lectin like receptor B1)
- LCK (LCK proto-oncogene, Src family tyrosine kinase)
- LCP2 (lymphocyte cytosolic protein 2)
- LTB (lymphotoxin beta)
- NKG7 (natural killer cell granule protein 7)
- P2RY10 (P2Y receptor family member 10)
- PARVG (parvin gamma)
- PRF1 (perforin 1)
- PSTPIP1 (proline-serine-threonine phosphatase interacting protein 1)
- PTPRC (protein tyrosine phosphatase receptor type C)
- PYHIN1 (pyrin and HIN domain family member 1)
- SASH3 (SAM and SH3 domain containing 3)
- SELL (selectin L)
- SH2D1A (SH2 domain containing 1A)
- SIRPG (signal regulatory protein gamma)
- SIT1 (signaling threshold regulating transmembrane adaptor 1)
- SLA (Src like adaptor)
- SLAMF1 (signaling lymphocytic activation molecule family member 1)
- SLAMF6 (SLAM family member 6)
- SNX20 (sorting nexin 20)
- TAGAP (T cell activation RhoGTPase activating protein)
- THEMIS (thymocyte selection associated)
- TIGIT (T cell immunoreceptor with Ig and ITIM domains)
- TNFSF8 (TNF superfamily member 8)
- TRAC (T cell receptor alpha constant)
- TRAF3IP3 (TRAF3 interacting protein 3)
- TRAT1 (T cell receptor associated transmembrane adaptor 1)
- TRAV12-2 (T cell receptor alpha variable 12-2)
- TRAV12-3 (T cell receptor alpha variable 12-3)
- TRAV13-1 (T cell receptor alpha variable 13-1)
- TRAV14DV4 (T cell receptor alpha variable 14/delta variable 4)
- TRAV17 (T cell receptor alpha variable 17)
- TRAV19 (T cell receptor alpha variable 19)
- TRAV21 (T cell receptor alpha variable 21)
- TRAV4 (T cell receptor alpha variable 4)
- TRAV8-2 (T cell receptor alpha variable 8-2)
- TRAV8-4 (T cell receptor alpha variable 8-4)
- TRAV8-6 (T cell receptor alpha variable 8-6)
- TRAV9-2 (T cell receptor alpha variable 9-2)
- TRBC1 (T cell receptor beta constant 1)
- TRBC2 (T cell receptor beta constant 2)
- TRBV19 (T cell receptor beta variable 19)
- TRBV2 (T cell receptor beta variable 2)
- TRBV20-1 (T cell receptor beta variable 20-1)
- TRBV29-1 (T cell receptor beta variable 29-1)
- TRBV5-1 (T cell receptor beta variable 5-1)
- TRBV6-5 (T cell receptor beta variable 6-5)
- TRBV7-2 (T cell receptor beta variable 7-2)
- TRBV7-9 (T cell receptor beta variable 7-9)
- TRGC2 (T cell receptor gamma constant 2)
- TRGV10 (T cell receptor gamma variable 10 (non-functional))
- UBASH3A (ubiquitin associated and SH3 domain containing A)
- ZAP70 (zeta chain of T cell receptor associated protein kinase 70)
